# ZBTB14

Organism: Homo sapiens
Source: Harmonizome dataset Pathway Commons Protein-Protein Interactions
Set type: interacting protein
Association: protein-protein associations from low-throughput or high-throughput protein-protein interaction data
Measurement: association by data aggregation

zinc finger and BTB domain containing 14.  (NCBI Entrez Gene Database, 7541)

Genes (7):
UBC, ELAVL1, NACC1, BRCA1, NRF1, ZBTB21, PRMT1

Link: http://www.ncbi.nlm.nih.gov/gene/7541
